Set: Cytoskeletal part
Species: Homo sapiens
Database: Enrichr library Jensen COMPARTMENTS
Set type: proteins located in a subcellular compartment
Resource: http://compartments.jensenlab.org/

Genes (883):
FANCL, CGREF1, MRPS10, RSRC2, IGFN1, POLR3H, CNOT10, XIRP1, MRRF, XKR4, APEX1, MAD1L1, FRMD1, GYS1, CNTROB, EIPR1, DGCR8, TRAF3, MPZL1, ZNF341, ATF4, NUTF2, MFSD6, DDC, CLNS1A,
MYSM1, NLRC5, PRAG1, APOB, TMEM17, UBL3, ZNF268, PDLIM5, PPDPF, TSPAN33, ZNF415, GPR137, AXIN2, LDLRAP1, FBF1, KNSTRN, PAIP2B, LIPT2, CCDC167, ZFAND1, APOL6, CCP110, BZW2, ALKBH2, PCNT,
PIK3R4, KCNK6, DRC9, MAPRE1, HAUS6, FKBP11, YWHAG, NUDT5, ZNF12, TUBGCP5, LHFPL2, LRRC7, DBN1, ERAL1, DCAF13, ZNF174, COBL, RAB11FIP3, RPL6, SYNPO, TIGD6, LRRC14, TCHP, CALD1, MAP7D3,
KLHL23, CRY1, TOP6BL, COL11A1, ENGASE, TUBGCP4, STX6, EIF2B4, ARHGAP39, TSPYL2, NUDCD2, BUD31, ACVR2B, GIGYF1, PLK4, TTLL9, AKAP7, SCLT1, CDKL2, DGLUCY, VPS45, GPX8, CIART, PHC3, ZNF701,
PRSS12, PRKCI, ARHGAP33, INPP5F, RAPSN, ZC3H8, DCXR, N4BP3, TAPT1, HSPA4L, PPP1R12A, MYO5A, FAM184A, MAP7, WDR47, ID3, SMAD7, SLC16A3, HMMR, STRN3, HAUS2, AKT1, NECTIN3, MTMR4, KIAA1671,
UXT, ONECUT2, G6PD, DPF2, MCM3, PCYT2, NUDT17, TFAP2A, TRDMT1, ZNF397, TAS2R42, ODF2, RFNG, TUB, SPAG1, ADNP, UQCC1, PCM1, ID2, MCM2, LUZP1, C2CD3, CHMP1A, CHST15, BCAR3,
ZBED1, ZBTB49, CNFN, ASRGL1, TOR1AIP1, KANSL1, CYB5B, UBE2Q1, ERCC6L, SNAP91, PSTK, NAA60, ENKD1, POLR3E, WBP1L, TSPYL6, EXOC1, PGAP2, MAP4, COP1, TAF1D, FBXO30, CNTRL, CENPE, GP1BA,
UBR4, TMTC3, PLA2G6, WDR11, IGF2, FBXO9, NDRG1, IGBP1, CWC25, DIAPH3, ZNF274, SSBP4, FAM204A, IFT20, CDC42EP1, ADAM23, ZNF766, IRAK4, PIAS1, TBC1D9, BCO2, OAZ1, C21orf91, TEKT5, CEP120,
RBM39, PRKRIP1, TAF1A, PRAMEF12, UBE2K, WAPL, TRAPPC14, BCO1, ZNF347, INPP4B, ENOX2, CHMP5, RAB22A, SORBS1, SEPTIN12, KLHL21, CPE, HNRNPU, ABI3BP, KIF2B, NUP107, FMO3, KLC3, ZNF112, EYA2,
CWC27, HEMK2, GSN, CSK, P2RY11, LCP1, CDC42, NEK8, ACTN2, ANO7, ATG5, EMC6, RHBDD3, SLC16A1, INPP1, WASF1, DAPK1, PMS2, ARHGAP29, KDF1, PHF7, TMEM115, KIF18A, LONRF1, TATDN3,
ZNF185, UNC5CL, XRCC4, ZNF519, DECR2, TAGLN2, KATNB1, N4BP1, TET2, RETREG2, APOA4, ZNF768, CUEDC1, DHRSX, SERPINB6, RAPH1, TMT1B, CSPP1, TRIM2, ZSCAN22, CENPU, CDC7, PODXL, FRMD5, DLK1,
LRRFIP2, NOTCH3, MAPKAPK2, TMEM63C, GFM1, TLE1, MDH1, CYB5D2, LRIF1, NEFH, CEP164, N4BP2, PRC1, IFT43, ARAP2, MYCBP, UQCC6, KCTD4, NAE1, LRCH1, SHANK1, DCTN2, TACC1, C19orf81, CEP57,
DYNC1LI1, SCN4A, CAPRIN2, NIBAN2, MUC16, SCYL3, NPM3, CEP128, NFATC2, TEKT2, DYNC1H1, NFE2L2, GAS6, AHSA2P, ANKRD45, MIEN1, TMEM138, MAF1, TDRKH, EXD3, FAM111B, IFT81, LRRC45, RPL32, CDC45,
ANKAR, DHX57, ALG2, CFAP119, LGI2, PGLS, LSM6, FLII, SH3BP2, BFSP1, PRKAR2A, FLNB, PALLD, MED12, TOM1, LARP6, PPP2R1B, DNAL1, ETFRF1, B4GALNT4, CCDC15, PSMD1, DUSP6, BBOF1, CETN3,
HIPK1, MCRS1, TAX1BP3, BLOC1S6, ZNF76, BRMS1, COLEC11, LMTK2, DNAJA1, RPUSD2, TGFB3, DZIP1, NTRK3, WASHC3, DEPDC4, FRMD4B, MYH15, KIF19, CNN2, TSEN2, BRINP1, SLAIN2, LAS1L, PSMD9, KIF5B,
SKA1, FAM53A, PKNOX1, RGMA, SCNN1D, GINS4, SHLD2, KICS2, PDGFA, MYO18B, TTBK2, TRPC7, AGA, RIMKLB, ATP6AP1, P2RX4, CCDC57, NPFFR2, CYP20A1, TCEA2, TUBGCP2, TTI2, ZNF81, ACSF2, CASP8,
TRIM71, CAMK2N2, GSDMC, SMTN, SPTAN1, MAP3K10, ZNF148, CCDC69, MTCL3, TCERG1, NUAK1, TNKS2, WDR35, NUCB1, HAS3, APBB3, SP4, WWC2, ZC4H2, DZIP1L, CDK16, COL21A1, MEGF6, SRPX2, GNB5,
TWSG1, ZNF408, A8MUH5, KARS1, CNNM4, AGPAT2, AURKA, DENND10, KCTD17, SMAD4, DTNBP1, CEP170, ARHGEF28, CRYBG1, DENND5B, HARBI1, NIT2, TIMELESS, PCIF1, SEPTIN10, TBC1D31, HEY1, SDHAF3, TSPAN12, CAPS2,
C2CD5, OSGEP, PKN2, LAD1, TMEM45A, OGT, PNPLA7, ZNF74, NEDD1, PIBF1, RPP25, SIPA1L1, SYNJ1, MARCHF7, TXLNA, RASEF, STRN, EMC3, FGD4, KIF26B, TTC39A, DENND2B, FSD1L, DDX10, ANKRD23,
PAWR, ACACA, PLCD1, ANKRD10, DCTN4, ESRRA, ELL2, TBC1D9B, PRMT9, FCHSD2, LATS2, VANGL1, SLC46A3, ALMS1, F11R, VPS28, ENTPD1, PGM3, NIN, MPHOSPH9, MYH10, KLHL35, ORC4, CLEC11A, CYP4F2,
RAB6A, TOPBP1, CELF2, TMEM25, MAPK1, ICE1, JTB, DYNC1LI2, PELI3, DEMA1, LRRC34, TERB2, SLC13A4, CDK5RAP2, TMEFF2, ERP29, DLGAP5, DIS3L, ATP11B, SPRYD3, S100A14, ANAPC7, CENPB, RABL6, SEPTIN7,
SZT2, NCAN, SLC29A4, VLDLR, FEZ1, MAPK3, FNDC7, NDRG2, RIOK3, CCDC121, SVIL, ZFP62, C1RL, MYOG, JAZF1, AMDHD1, PLPPR5, AFAP1, CDC42EP4, STAG2, TMOD3, TARS1, NFE2, PXN, ZDHHC18,
TNFRSF12A, MAP2K5, GPR132, CRACDL, LANCL1, IDO1, MED20, CAMTA2, RAPGEF2, PSMD12, ZNF366, H1-0, TMC3, ALPK1, ATG4A, FAM117B, WWC3, RAB11FIP5, DHDH, ZFP90, NUDT6, DNAJC5, PTAR1, TBCA, ADPGK,
PSMA1, CEP162, INTS6, MAPDA, CARNMT1, CEP20, CLK4, PXK, ZNF654, KIAA0753, ATP6V1H, RIC8B, DHRS1, SPRY2, NDUFAF6, LMO7, MPRIP, RMDN1, PSMB5, IFT22, SRRM3, SEPTIN3, DDX59, IL17RC, MYH9,
CISH, GIT2, CKAP2, ELMO1, NCAPG, NAP1L1, MSRA, ZCCHC3, CPA4, SNAP29, GPATCH3, ARL6, SUSD1, SH3RF3, RAB23, PDLIM4, DDHD2, F13A1, FLNA, ZC2HC1A, TRPC4AP, EDRF1, TYSND1, PLEKHA4, FBXO22,
FAM91A1, SEPTIN9, BBLN, EYA4, CLMB, KLK10, CLDND1, CA11, KLK6, PSMB3, PACS1, HOXC8, LYST, SHMT2, INTS6L, USP44, HPS4, WDR37, CFAP54, ASAP1, CHPF, B4DUG6, ALKBH8, HAVCR2, SNX21,
NME8, CCDC66, AMIGO3, C9orf40, ARL13B, GNPAT, BICDL2, DYNC1I2, ADAMTS20, DNAL4, RNF25, IFT46, LYSMD4, NEGR1, POU6F1, RARA, ZNF296, PLAT, ESAM, SHCBP1, SEPTIN2, MAP4K3, MRPL34, TRAPPC8, CEP350,
CDC42EP2, TRIM38, CSGALNACT1, RPL22L1, SRA1, PPP1R12B, IQCB1, KEAP1, GPATCH11, SAXO6, RFLNB, CROCC, MKKS, DST, TIPARP, CEP131, TIMM17B, AIDA, ADCK2, CEP192, TMEM116, NHERF1, RELL1, ZNF280D, KANSL2,
LPIN2, MEAF6, PGM1, SLC38A6, PAN3, TAF5, TRUB1, ADGRB2, RAPGEFL1, CCDC117, PRSS8, PSMA3, STK32B, HAUS7, RTN4R, BLTP1, WDR93, SHD, EFNB1, TCTN1, ROBO2, LIMA1, DOCK9, DHX35, GPATCH2,
C9orf72, DFFA, DVL3, MICALL2, CNN3, EML4, POLR2C, NT5C3B, ZBTB18, YIF1A, ZC3H4, ACVR1C, POLR3F, PEAR1, SLC25A48, TMEM200C, OFD1, ZNF846, KIFC1, NCOA5, KXD1, TGIF2, ZRANB3, SIGLEC10, HSCB,
CTPS1, ACADS, ZNF322, OCRL, FNIP2, ARHGAP40, AUNIP, PRICKLE3, VPS37A, ABCB4, ZBTB8A, GTF2F2, ZNF14, ZMYM1, EYA3, FABP2, POLR1F, USP37, WDR83, TRNAU1AP, RABIF, MBNL1, BORCS6, THAP6, ZSCAN12,
MRPL18, SYTL5, CEP290, PRKAR2B, CGAS, TLN1, QRSL1, SSH3, CAMSAP2, KATNA1, PACRGL, EMC1, ARL3, AK5, ZNF44, RAB11A, TECPR2, DPY19L3, TTC21A, SLC24A1, SLC1A4, SPICE1, ARL6IP6, ROR1, GANC,
PMS1, OTUD7B, AAAS, NTAN1, TACC3, AATF, TCTN3, POFUT1, SYNJ2, FAM216A, PDE12, FTH1, FRYL, CTDP1, PSMB4, ERBB3, RAB15, ANKRD24, DYNC2I1, CEP97, SNAP25, CCDC40, RENBP, TNNC1, ENSA,
OBSL1, PARS2, GLIPR2, TMEM170B, MBP, RAI14, TMTC2, TMEM132C, SEPTIN5, CEMIP, ZNF263, USF3, MARCKSL1, SMU1, CENPQ, CYLD, MMP15, EIF4A2, RPP30, CEP250, SLC35F1, VSTM2L, PARVA, GKAP1, ISM2,
PDLIM7, CDIP1, TNFAIP3, RNF141, AKAP9, CEP68, STX8, TMEM186, PDE8B, SFR1, SQLE, CEP152, HOOK3, CLIP1, AVEN, PLEKHH1, PAFAH1B1, KIFAP3, SYTL4, MTMR11, OLA1, HELZ, IFRD2, ACTN1, NPRL2,
FHL2, PTPN11, ACTN4, YOD1, CRTAP, KNTC1, HPF1, NMT1
